cellular calcium level abnormal
Caenorhabditis elegans, WormBase phenotype annotations

Cells exhibit an abnormal intracellular level (amount) of calcium, compared to controls.

Identifier: WBPhenotype:0002616
Synonyms: cellular calcium level phenotype; cellular calcium level variant
Parent terms: is a cell physiology phenotype
Child terms with annotated genes: cytosolic calcium levels increased (2); cytosolic calcium levels decreased (1)

Genes whose perturbation gives this phenotype (1):
- egl-19 (Voltage-dependent L-type calcium channel subunit alpha): (allele) WBPaper00064506

Further genes annotated to more specific terms (3):
dys-1 mup-4 ced-9
